Organism: Bos taurus
Source: Gene Ontology annotations
Aspect: biological process
Evidence codes: IBA biological aspect of ancestor; IEA electronic annotation; ISS sequence or structural similarity

Genes annotated directly (5):
- ITGB1BP1 (integrin subunit beta 1 binding protein 1): involved in, ISS
- EPHA8 (EPH receptor A8): involved in, IEA
- LYN (LYN proto-oncogene, Src family tyrosine kinase): involved in, IEA
- PLAU (plasminogen activator, urokinase): involved in, IBA; IEA
- TESC (tescalcin): involved in, IEA

Further genes annotated to more specific terms (17):
- SKAP1 (src kinase associated phosphoprotein 1)
- TGFB2 (transforming growth factor beta 2)
- EFNA1 (ephrin A1)
- CCL5 (C-C motif chemokine ligand 5)
- ADA (adenosine deaminase)
- CIB1 (calcium and integrin binding 1)
- SYK (spleen associated tyrosine kinase)
- SWAP70 (switching B cell complex subunit SWAP70)
- PIEZO1 (piezo type mechanosensitive ion channel component 1)
- FERMT1 (FERM domain containing kindlin 1)
- CYP1B1 (cytochrome P450 family 1 subfamily B member 1)
- FERMT3 (FERM domain containing kindlin 3)
- WNK1 (WNK lysine deficient protein kinase 1)
- HRG (histidine rich glycoprotein)
- NCKAP1L (NCK associated protein 1 like)
- PODXL (podocalyxin like)
- FOXC2 (forkhead box C2)

GO term: regulation of cell adhesion mediated by integrin
Any process that modulates the frequency, rate, or extent of cell adhesion mediated by integrin.
Identifier: GO:0033628
Synonyms: regulation of cell adhesion mediated by integrin complex
Parent terms: is a regulation of cell adhesion
Regulates: regulates cell adhesion mediated by integrin
Child terms with annotated genes: negative regulation of cell adhesion mediated by integrin (5); positive regulation of cell adhesion mediated by integrin (10); regulation of cell-cell adhesion mediated by integrin (8)
